Gene list: regulation of transposition
Species: Homo sapiens
Database: Harmonizome dataset GO Biological Process Annotations 2023
Description: Any process that modulates the frequency, rate or extent of transposition. Transposition results in the movement of discrete segments of DNA between nonhomologous sites. (Gene Ontology, GO_0010528)
Link: http://amigo.geneontology.org/amigo/term/GO_0010528
Set type: biological process
Association: gene-biological process associations from curated gene annotations
Measurement: association by literature curation

Genes (15):
AICDA, APOBEC3A, APOBEC3B, APOBEC3C, APOBEC3D, APOBEC3F, APOBEC3G, APOBEC3H, BTBD18, MYBL1, PIWIL1, PIWIL2, PIWIL4, TDRD9, TEX19
